Relations of Homo sapiens PSMC6 in MSigDB transcription factor motif sets, through Pathway Commons

PSMC6 has its expression controlled by ELK1; LEF1; SP1; VSX1.